negative regulation of endothelial cell proliferation
Homo sapiens, Harmonizome dataset GO Biological Process Annotations 2025

Any process that stops, prevents, or reduces the rate or extent of endothelial cell proliferation. (Gene Ontology, GO_0001937)

Link: http://amigo.geneontology.org/amigo/term/GO:0001937
Set type: biological process
Association: gene-biological process associations from curated gene annotations
Measurement: association by literature curation

Genes (39):
AIMP1, GHRL, RGCC, MMRN2, NF1, CAV1, CCL2, MEF2C, PDCD10, ALOX5, SPARC, ATP5F1A, PTPRM, IL12B, KRIT1, APOE, PPARG, COL4A3, CNMD, GDF2, SYNJ2BP, ATP5IF1, APOH, NGFR, SULF1,
THBS1, CAV2, DLL4, TNMD, ATOH8, ENG, CXCR3, FLT1, IL12A, NR2F2, STAT1, VASH1, PRL, SCG2
